Organism: Homo sapiens
Source: GenCC gene-disease validity submissions

Genes (1):
- RINT1 (RAD50 interactor 1): limited (autosomal recessive, Ambry Genetics); strong (autosomal recessive, Labcorp Genetics (formerly Invitae)) PMID:31204009 PMID:37463447; strong (autosomal recessive, G2P) PMID:31204009; strong (autosomal recessive, PanelApp Australia) PMID:31204009 PMID:37463447

Disease: infantile liver failure syndrome 3
Identifier: MONDO:0032844
